microRNA set: excretion
Species: Homo sapiens
Database: miEAA, miRPathDB GO Biological process mature

microRNAs (1):
hsa-miR-1207-5p
